primary ciliary dyskinesia 14
Homo sapiens, Rat Genome Database disease ontology annotations

A primary ciliary dyskinesia that is characterized by autosomal recessive inheritance with inner dynein arm defect and axonemal disorganization, chronic upper and lower airway infections, and has material basis in homozygous or compound heterozygous mutation in the CCDC39 gene on chromosome 3q26.

Identifier: DOID:0110598
Synonyms: CILD14; primary ciliary dyskinesia 14, with or without situs inversus
Parent terms: is a primary ciliary dyskinesia
Evidence codes: IAGP association of genotype and phenotype; ISS sequence or structural similarity

Genes annotated directly (1):
- CCDC39 (coiled-coil domain 39 molecular ruler complex subunit): IAGP from ClinVar; IAGP from OMIM; IAGP from ClinVar PMID:16199547; 9 more
